Phenotype: inviable curved vacuolated vegetative cell
Species: Schizosaccharomyces pombe
Database: PomBase single-locus phenotype annotations
Description: A cell morphology phenotype observed in the vegetative growth phase of the life cycle in which a cell is inviable, is curved along the long axis, and in which vacuoles are more visible (usually by microscopy) than normal.
Identifier: FYPO:0002250
Synonyms: inviable curved vacuolated cell during vegetative growth; lethal; curved vacuolated vegetative cell
Parent terms: is a abnormal subcellular component during vegetative growth; is a inviable curved vegetative cell

Genes whose perturbation gives this phenotype (1):
- pch1 (P-TEFB-associated cyclin T Pch1): pch1delta (deletion, microscopy) PMID:23697806
